Transcription factor: ZBTB39 (zinc finger and BTB domain containing 39)
Species: Homo sapiens
Database: ChEA3 tissue library, upper GI
Content: genes co-expressed with the factor in samples of this tissue

Co-expressed genes (300):
PTGFRN, ANKRD31, RP11-566K19.8, NOP56P3, PARP4P2, HMGB1P24, YIPF1, BBS12, SMIM45, OR8B1P, RP11-446P9.1, PTGES, FFAR1, RPL12P1, NLGN4Y, TDRD7, PPM1G, PLIN1, PTER, ARCN1, DARS2, HNRNPA3P9, LY6E, RP1-159M24.1, KRT8P10,
SENP3, KYAT1, UNC13D, RPS15AP24, SLC6A9, FKBP10, FASTKD1, CAV1, MN1, FLT4, RP11-12M9.4, MS4A15, TRAM1, HNRNPA1P39, GDI2, DCLRE1CP1, RPL12P2, AC068533.7, NPM3, CS, MTSS2, PSMA7, ATP5MF-PTCD1, CAPRIN1, CTD-2501B8.5,
TDRD9, AP2M1, GBA1LP, RCC2, HDGF, PIGT, TMEM201, XRCC6, TMEM109, RANGAP1, ENTR1, CWC25, PRPF8, SEC24C, QSOX2, RP11-598P20.3, GTF2IP4, RAD54L, HOXC13, NSUN2, FBXO10, CNOT1, ANXA2P1, POM121, KIRREL1,
SLC38A1, TBK1, NUDT4B, NUDT4P2, TOP1MT, TET3, CHD1L, LSM14B, DDX41, NANOGNBP3, ZNF572, YWHAG, PICALM, LAMA5, TSSK5P, UBQLN1, VAX2, DHX9, KCNJ5-AS1, TENT4A, EGFR, LMNB1, PIP5K1A, PKDREJ, FAM53A,
PRNP, TLX1, XPOT, UNC45A, TPM3, PPP1R26, GTF2I, COL17A1, ZMPSTE24, NDOR1, HSD17B14, PKM, FARS2, KBTBD2, RPSAP4, RP11-262H14.5, ULBP3, IQCJ-SCHIP1, GGCT, MYO10, TSSK6, COMMD3-BMI1, UBFD1, AL021546.6, IARS1,
ALG1L6P, POTEF, RP11-989E6.13, HOXD11, GAA, SOX15, POLE, SSTR5, GJA3, TVP23C-CDRT4, RP11-667M19.9, ITGA6, SUPT6H, PFN1, VOPP1, SRP9P1, MSN, CAPN1, HMX1, RPN2, KRT9, LARP1, NEK2P4, PRMT5, XRCC6P2,
CCT7, SCD, PRPS1P2, GART, TMA7, TOMM70, LEO1, EIF4G1, CYTH3, FSCN1P1, CDH3, YWHAZP4, QRFP, RP11-500M8.7, ITGB4, RP11-61N20.3, CES5AP1, SLC9A3P2, TIGD3, C1QL4, HMGB1P28, RP11-57C13.5, CRCP, YBX1, GEMIN8P4,
HOXD13, RP11-358N4.3, UBQLN4P1, MMP14, SEC16A, YWHAZP2, RP5-961K14.1, NRG1, MFN2, MYH9, AEN, ALX4, CCAR2, RP11-631M21.7, ADAMTSL1, GANAB, RP13-16H11.9, PDIA3, HSD17B7, DDX3Y, NONO, SRPRA, CCT6A, LAMC1, FASN,
NUP188, CCT5, TEX19, EEF1A1P1, PAX7, RPS20P21, FLII, YBX1P2, RPS7P9, PPIAP21, CANX, CMTR1, RP11-274B21.4, SNRNP200, ZBTB34, SUPT16H, GSR, TP53TG5, MTX1LP, EIF5A, SPINK14, RP11-680G24.4, RP11-934B9.3, PSPHP1, SLC25A5P5,
FERMT1, MYBL2, AC090945.1, SENP3-EIF4A1, CHTF8, RP11-146E13.5, RP11-603B24.2, KPNA2, CHD8, ACTR2, NHS, DNMT1, HMGN4, AC011290.5, PCNPP1, BNC1, LEFTY2, CDC25B, CCDC71, RP11-60C6.5, MCM7, KLK14, RP11-959F10.4, ADAR, CLSTN1,
HNRNPA3P12, RP5-849H19.2, FIBCD1, CCT3, RP11-651P23.4, SSU72L5, LHX3, EIF4A1P10, ACSL4, HOXD12, CYP26B1, ISG15, HNRNPA1P59, INHA, POGZ, MYOF, NT5E, STIP1, MCAT, TRIO, GAPDH, GBA1, HNRNPA1P55, HNRNPA1P8, ATXN1L,
SCRN1, GP6, NECAB2, ACTBP1, YBX2, SSU72L2, EEF1A1P16, KRT74, AP2B1, TJP1, PTPRU, YARS1, FRMD6, RP11-244F12.1, GOLGA8K, ATP5F1B, TRRAP, NCBP1, FAM120A, TPI1P2, RANP1, MFNG, MTCL2, SEPTIN9, EIF4H
